Organism: Pseudomonas aeruginosa PAO1
Source: Gene Ontology annotations
Aspect: molecular function
Evidence codes: IDA direct assay

Genes annotated directly (2):
- atuD: enables, IDA PMID:18310025
- PA1535: enables, IDA PMID:18310025; IDA PMID:20490788

GO term: citronellyl-CoA dehydrogenase activity
Catalysis of the reaction: citronellyl-CoA + NAD+ = cis-geranyl-CoA + NADH + H+.
Identifier: GO:0034824
Parent terms: is a oxidoreductase activity, acting on the CH-CH group of donors, NAD or NADP as acceptor
